positive regulation of JNK cascade
Gallus gallus, Gene Ontology annotations

Any process that activates or increases the frequency, rate or extent of signal transduction mediated by the JNK cascade.

Identifier: GO:0046330
Synonyms: up regulation of JNK cascade; up-regulation of JNK cascade; upregulation of JNK cascade
Parent terms: is a positive regulation of MAPK cascade; is a regulation of JNK cascade
Regulates: positively regulates JNK cascade
Aspect: biological process
Evidence codes: IBA biological aspect of ancestor; IEA electronic annotation; ISS sequence or structural similarity

Genes annotated directly (4):
- RNF13 (ring finger protein 13): involved in, ISS; IEA
- AXIN1 (axin 1): involved in, IEA; ISS
- TAOK3 (TAO kinase 3): involved in, IEA; ISS
- HIPK2 (homeodomain interacting protein kinase 2): involved in, ISS; IEA

Genes annotated directly: involved in, IBA (6):
DUSP22 LOC107050692 RASSF2 SH3RF1 WDR62 WNT7B

Genes annotated directly: involved in, IEA (32):
APP, BIRC8, DAB2IP, EDA2R, EDAR, EPHA4, ERBB2, ERBB3, ERN1, ERN2, FGF19, FLT4, FZD10, HRAS, MAP3K5, MAPK8IP1, MBIP, MFHAS1, MYOC, PLCB1, PTK2B, SERPINF2, TAOK1, TIRAP, TLR3,
TNFRSF11A, TNFRSF19, TNIK, TRAF4, TRAF6, TRPV4, ZNF622

Genes annotated directly: involved in, IBA; IEA (4):
A0A8V1AGZ7 SH3RF2 SH3RF3 TPD52L1
